Organism: Rattus norvegicus
Source: Gene Ontology annotations
Aspect: molecular function
Evidence codes: ISO sequence orthology

Genes annotated directly (1):
- Mettl4 (methyltransferase 4, N6-adenosine): enables, ISO

GO term: U2 snRNA (2'-O-methyladenosine-N6)-methyltransferase activity
Catalysis of the reaction: a 2'-O-methyladenosine in U2 snRNA + S-adenosyl-L-methionine = an N6-methyl-2'-O-methyladenosine in U2 snRNA + S-adenosyl-L-homocysteine + H+; methylates the 6th position of adenine residues with a pre-deposited 2'-O-methylation.
Identifier: GO:0106347
Synonyms: U2 snRNA (2'-O-methyladenosine) m6 methyltransferase activity
Parent terms: is a snRNA methyltransferase activity
